# Miyoshi muscular dystrophy 3

Organism: Mus musculus
Source: Alliance of Genome Resources disease annotations
Evidence codes: IEA electronic annotation

A Miyoshi muscular dystrophy that has material basis in mutation in the ANO5 gene on chromosome 11p14.

Associated genes (1):
- Ano5 (anoctamin 5): implicated via orthology, IEA based on ANO5 (Hsa)

Identifier: DOID:0070201
Synonyms: Miyoshi myopathy 3; MMD3
Parent terms: is a autosomal recessive disease; is a Miyoshi muscular dystrophy
